Organism: Homo sapiens
Source: miEAA, miRWalk GO mature

microRNAs (11):
hsa-miR-124-3p hsa-miR-16-5p hsa-miR-7-5p hsa-miR-145-5p hsa-miR-615-3p hsa-miR-1-3p hsa-miR-335-5p hsa-miR-193b-3p hsa-miR-155-5p hsa-miR-148b-3p hsa-miR-9-5p

microRNA set: GO0004030 aldehyde dehydrogenase nad p posi activity
